# BCLAF1 (BCL2 associated transcription factor 1) (part 2 of 2)

Organism: Homo sapiens
Source: GTRD 20.06
Method: at least one ChIP-seq meta-cluster of the factor in the promoter, -1000 to +100 bp from the transcription start site

Bound genes, continued:
ING4 INKA2 INO80B INO80B-WBP1 INO80D INPP5D INTS1 INTS10 INTS12 INTS14 INTS15 INTS2 INTS4 INTS5 INTS6 INTS6-AS1 INTS6L INTS6L-AS1 INTS9 INTU INVS IPCEF1 IPO13 IPO4 IPO7
IPPK IQCH IQGAP2 IQGAP3 IQSEC1 IRAG2 IRF1 ISG20 ISG20L2 ISM1 IST1 ISY1 ISY1-RAB43 ITGAE ITGAL ITGAX ITGB1 ITGB1BP1 ITGB3BP ITGB7 ITLN2 ITPR1 ITPR1-DT ITPRIP IWS1
IZUMO4 JADE1 JMJD1C JMJD4 JMJD6 JOSD2 JPX JRK JUN JUNB JUND KANSL2 KANSL3 KAT6A KAT7 KATNA1 KATNBL1 KAZN KBTBD4 KBTBD6 KBTBD6-DT KCMF1 KCNA2 KCNAB2 KCNH5
KCNIP2 KCNIP2-AS1 KCTD18 KCTD2 KCTD20 KCTD5 KCTD6 KDELR1 KDM1A KDM2A KDM3A KDM3B KDM4D KDM5A KDM5B KDSR KEAP1 KHK KIAA0232 KIAA0586 KIAA0825 KIAA0930 KIAA1143 KIAA1586 KIAA1958
KIF15 KIF20A KIF21A KIF22 KIF26B KIF2A KIF2C KIFC1 KIFC2 KLC2 KLF10 KLF13 KLHDC2 KLHDC9 KLHL20 KLLN KLRK1 KMT2A KMT2B KMT2C KNSTRN KPNB1 KPNB1-DT KRABD2 KRABD3
KRABD5 KRAS KRR1 KTN1 KTN1-AS1 KXD1 KYAT1 L3MBTL3 LACTB2-AS1 LAMP1 LAMTOR2 LAMTOR5 LAMTOR5-AS1 LANCL2 LARGE1-AS1 LARP4 LARS1 LARS2 LAS1L LATS1 LBH LCORL LCP1 LCP2 LDAH
LDLRAD4 LEMD2 LEMD3 LENG8 LENG8-AS1 LETM1 LGALS1 LIG1 LIG4 LILRB1 LILRB4 LIMD1 LIN54 LIN9 LINC-PINT LINC00052 LINC00240 LINC00620 LINC00680 LINC00870 LINC00886 LINC00910 LINC01020 LINC01029 LINC01128
LINC01132 LINC01215 LINC01227 LINC01353 LINC01366 LINC01465 LINC01480 LINC01511 LINC01547 LINC01569 LINC01585 LINC01619 LINC01779 LINC01962 LINC02014 LINC02090 LINC02251 LINC02288 LINC02366 LINC02392 LINC02453 LINC02458 LINC02482 LINC02579 LINC02615
LINC02846 LINC02898 LINC02901 LINC02909 LINC03034 LINC03052 LIPE LIPT1 LMAN2 LMBRD2 LMNB1 LMNB1-DT LMNB2 LNCATV LNPEP LOC100422399 LOC100506235 LOC100507250 LOC101926907 LOC101927344 LOC101927793 LOC101929609 LOC102723701 LOC105370532 LOC105370777
LOC105370792 LOC105371734 LOC105371789 LOC105372480 LOC105375903 LOC107984948 LOC124900192 LOC124900375 LOC124900414 LOC124901582 LOC124903031 LOC124903629 LOC124903667 LOC124903956 LOC124904154 LOC124904631 LOC124904795 LOC124904890 LOC127814295 LPAR5 LPIN3 LPXN LRIG1 LRP3 LRPPRC
LRR1 LRRC14 LRRC34 LRRC37A3 LRRC37A5P LRRC37A6P LRRC40 LRRC41 LRRC47 LRRC49 LRRC58 LRRC59 LRRC61 LRRC8A LRRC8D LRRFIP2 LRRK2 LRRTM3 LRSAM1 LSG1 LSM10 LSM11 LSM5 LSP1 LSR
LTAP1 LTBP4 LTN1 LUC7L LUC7L2 LY9 LYPD5 LYRM1 LYRM4 LYSMD1 LZIC MACC1 MADCAM1 MADD MAF1 MALAT1 MAML3 MAN1A2 MAN2A2 MAN2C1 MAOA MAP1LC3B MAP2K5 MAP2K5-DT MAP3K12
MAP3K5 MAP3K7 MAP3K8 MAP4K3-DT MAP4K5 MAP7D1 MAPK14 MAPK1IP1L MAPK6 MAPK8IP3 MAPKAP1 MARCHF2 MARCHF6 MARCHF6-DT MARK3 MARK4 MAT2A MAX MAZ MBD3L1 MBLAC2 MBNL1 MBNL3 MBTD1 MBTPS1
MBTPS2 MCAT MCEE MCL1 MCM3AP MCM4 MCM7 MCM8 MCMBP MCOLN1 MCPH1 MCUR1 MDC1 MDH1 MDH2 MDM2 MDM4 MDN1 MED1 MED14 MED15 MED18 MED22 MED23 MED27
MED29 MED4 MED6 MEF2A MEIS1 MELTF MEMO1 METAP1 METAP2 Metazoa_SRP METTL15 METTL18 METTL3 METTL4 METTL5 METTL6 METTL8 METTL9 MFF MFF-DT MFN2 MFSD11 MGAT4B MGAT5 MGRN1
MIA2 MIA2-AS1 MIA3 MIAT MIATNB MICAL3 MICOS13 MICU1 MIDN MINCR MIPEP MIPEPP3 MIR130AHG MIR142HG MIR153-1 MIR1538 MIR155HG MIR191 MIR210 MIR210HG MIR3143 MIR3188 MIR3189 MIR3190 MIR3662
MIR3665 MIR3681HG MIR3928 MIR425 MIR4425 MIR4435-2HG MIR4441 MIR4493 MIR4512 MIR4519 MIR4674 MIR4734 MIR5087 MIR5708 MIR6853 MIR7-3 MIR7-3HG MIR762HG MIRLET7I MIS12 MITD1 MKKS MKLN1 MKNK2 MKRN1
MKRN2 MKRN3 MLEC MLF2 MLLT1 MLST8 MMACHC MMP24OS MNAT1 MND1 MNDA MOB3A MOB3B MOB4 MOCS3 MOGS MORF4L1 MOSPD1 MPC2 MPDU1-AS1 MPG MPHOSPH10 MPLKIP MPST MPZL3
MRFAP1L2 MRM1 MROH8 MRPL1 MRPL12 MRPL13 MRPL16 MRPL20 MRPL21 MRPL24 MRPL27 MRPL3 MRPL30 MRPL35 MRPL39 MRPL40 MRPL44 MRPL46 MRPL48 MRPL51 MRPL53 MRPL54 MRPL58 MRPL9 MRPS10
MRPS11 MRPS14 MRPS18B MRPS18C MRPS2 MRPS22 MRPS24 MRPS25 MRPS27 MRPS28 MRPS31 MRPS31P5 MRPS33 MRPS34 MRPS5 MRPS7 MSANTD3 MSC MSC-AS1 MSGN1 MSH3 MSH4 MSI2 MSL2 MSL3
MTAP MTBP MTCH1 MTCO3P47 MTCP1 MTERF1 MTERF3 MTERF4 MTF2 MTG1 MTG2 MTHFD2L MTIF2 MTLN MTMR14 MTMR4 MTMR9 MTOR MTR MTREX MTRF1 MTUS1 MUS81 MVB12A MX1
MX2 MXI1 MYBL1 MYC MYCBP2 MYCL-AS1 MYEOV MYH9-DT MYL12-AS1 MYL12A MYL12B MYLIP MYNN MYO18A MYO1D MYO1G MYO9B MYOM3 MZT2B N4BP2L2 N4BP3 NAA15 NAA20 NAA50 NAB1
NABP2 NACC1 NADK NAE1 NAGPA NALT1 NAMPT NBAS NBN NBPF25P NCAPD2 NCAPG NCAPG2 NCBP1 NCBP2 NCBP2AS2 NCBP3 NCEH1 NCF2 NCF4 NCLN NCOA3 NCOA7 NCOR2 NDC1
NDC80 NDOR1 NDST2 NDUFA13 NDUFA2 NDUFA7 NDUFA9 NDUFAB1 NDUFAF1 NDUFAF3 NDUFAF4 NDUFAF5 NDUFAF6 NDUFB1 NDUFB7 NDUFB9 NDUFC1 NDUFC2 NDUFC2-KCTD14 NDUFS2 NDUFS3 NDUFS7 NDUFV1 NDUFV1-DT NDUFV2-AS1
NEAT1 NECAB2 NECAP2 NEDD4L NEK4 NEK6 NEK9 NELFB NEMF NEU3 NEURL4 NFAT5 NFE2L1 NFE2L2 NFKB1 NFKBIE NFKBIL1 NFXL1 NFYB NFYC NIBAN3 NIF3L1 NINJ2 NIP7 NIPBL
NKAP NKAPD1 NKAPP1 NKIRAS2 NLE1 NME1 NME1-NME2 NME2 NME4 NME6 NMNAT1 NMRK1 NMUR1 NOC3L NOC4L NOCT NOL11 NOL12 NOL4L NOL7 NOL8 NOL9 NOP14 NOP16 NOP2
NOP53 NOP56 NORAD NOSIP NOTCH1 NOTCH4 NOXA1 NOXO1 NPL NPLOC4 NPR1 NPRL2 NPW NR1H2 NR1H3 NR3C1 NR4A1 NR6A1 NRAS NRF1 NRP2 NSA2 NSFL1C NSL1 NSMCE2
NSMCE3 NSMCE4A NSUN4 NSUN5 NT5C NTAN1 NUCB1 NUCB1-AS1 NUCB2 NUCKS1 NUDCD1 NUDCD3 NUDT13 NUDT15 NUDT5 NUDT6 NUF2 NUFIP2 NUP107 NUP153 NUP205 NUP37 NUP54 NUP58 NUP62
NUP93 NUP93-DT NUS1 NUTF2 NXF1 NXT2 NYAP1 OAZ3 ODR4 OGA OGFOD2 OGT OLFML3 OMA1 OPA1 OPN3 OR51B5 ORC5 OSBP2 OSGEPL1 OTUD5 OTUD7B OTULIN OTULIN-DT OVOL1-AS1
OXCT1 OXNAD1 OXR1 P2RY11 PA2G4 PABPC4 PACC1 PADI1 PAF1 PAFAH1B3 PAK1 PAK1IP1 PANK4 PARK7 PARL PARP1 PARP2 PARP3 PARP6 PARP9 PARPBP PARVG PASK PATZ1 PAWRP1
PAX5 PAXBP1 PAXIP1 PAXIP1-DT PBLD PBRM1 PCBD2 PCBP2 PCBP4 PCDHGA11 PCDHGC3 PCED1A PCED1B PCID2 PCLAF PCM1 PCNP PCNX3 PCSK7 PCYOX1L PCYT1A PDAP1 PDCD1LG2 PDCD2 PDCD6
PDCD6IP PDE4A PDE6D PDE8A PDIK1L PDS5A PDS5B PDXDC1 PDXDC2P PDXDC2P-NPIPB14P PDXK PDZD9 PEA15 PEMT PER2 PES1 PEX1 PEX12 PEX13 PEX14 PEX2 PEX26 PEX3 PEX39 PFAS
PFDN4 PFDN5 PFKFB3 PFKFB3-AS1 PFKM PGAP3 PGBD1 PGGT1B PGK1 PGLS-DT PHB1 PHB2 PHF12 PHF13 PHF19 PHF21A PHF23 PHKA2 PHLDB2 PHPT1 PHRF1 PHTF1 PI4KA PIERCE1 PIEZO1
PIF1 PIGB PIGBOS1 PIGC PIGG PIGL PIGO PIGO-AS1 PIGQ PIGV PIGZ PIH1D1 PIH1D2 PIK3CD-AS1 PIK3IP1 PIK3R1 PIK3R3 PIK3R6 PIM3 PIP4K2B PIPOX PITPNA PITPNC1 PITPNM1 PJA2
PKIA PKM PKN3 PKNOX1 PLAGL2 PLCL2 PLD3 PLEK PLEKHA1 PLEKHA2 PLEKHG4 PLEKHG5 PLEKHM3 PLK1 PLPBP PLPP6 PLSCR1 PLXNA3 PMAIP1 PMF1 PMF1-BGLAP PMS2CL PMVK PNISR PNKD
PNN PNO1 PNPLA6 PNPT1 POFUT1 POFUT3 POFUT4 POGK POGLUT3 POLD1 POLD3 POLDIP2 POLDIP3 POLE POLE3 POLG POLG-DT POLG2 POLQ POLR1A POLR1B POLR1C POLR1F POLR1G POLR1H
POLR1HASP POLR2C POLR2J POLR2J4 POLR2L POLR2M POLR3B POLR3C POLR3E POLR3F POLR3G POM121 POR POU2AF1 POU6F2 PPA2 PPAN PPAN-P2RY11 PPARD PPFIA3 PPFIBP2 PPIB PPIG PPIH PPIL3
PPIP5K2 PPM1B PPM1L PPM1M PPP1R10 PPP1R11 PPP1R12B PPP1R12C PPP1R13L PPP1R15A PPP1R18 PPP1R21 PPP1R37 PPP1R3E PPP1R8 PPP2R3C PPP2R5A PPP3CB PPP3CB-AS1 PPP4R3B PPP4R3B-DT PPP5D1P PPP6C PPP6R1 PPP6R3
PPRC1 PPT1 PPT2 PPT2-EGFL8 PQBP1 PRANCR PRCC PRCP PRDM10 PRDM10-DT PRDM2 PRDX1 PRDX2 PREX1 PRICKLE1 PRKAB1 PRKAB1-AS1 PRKAB2 PRKAG2 PRKCE PRKCI PRKDC PRKRIP1 PRMT1 PRMT5
PRMT5-DT PRMT7 PRMT9 PRORP PRPF18 PRPF40A PRPF40B PRR14L PRR3 PRR5 PRRC2C PRRG2 PRRT1 PRSS27 PRSS30P PSCA PSIP1 PSMA7 PSMB1 PSMB3 PSMB6 PSMB7 PSMB8 PSMC2 PSMD11
PSMD12 PSMD13 PSMD14 PSMD14-DT PSMD9 PSMF1 PSMG3 PSMG3-AS1 PSTK PTAR1 PTCD1 PTCD2 PTCD3 PTCH1 PTDSS1 PTDSS2 PTEN PTGES3 PTK2 PTK6 PTMA PTOV1 PTOV1-AS1 PTP4A1 PTP4A2
PTPA PTPN22 PTPN6 PTRH2 PTRHD1 PUM3 PUS10 PXK PXMP2 PXN-AS1 PXT1 PYCR2 PYGO2 PYURF QTMAN R3HCC1 RAB11A RAB12 RAB14 RAB18 RAB21 RAB27A RAB28 RAB29 RAB2B
RAB30 RAB33A RAB5A RAB5IF RAB7A RABEP1 RABEP2 RABGGTA RABGGTB RAD1 RAD50 RAD51 RAD51C RAD51D RAD52 RAD9B RAG1 RAI1 RALY RAN RANBP1 RANBP10 RANBP2 RAP1B RAP2C
RAP2C-AS1 RAPGEF1 RARA RASGRP1 RASGRP3 RASSF5 RBBP5 RBBP6 RBBP9 RBIS RBKS RBL1 RBL2 RBM15B RBM17 RBM25 RBM28 RBM3 RBM39 RBM45 RBM47 RBM48 RBMX RC3H1 RC3H1-DT
RCBTB2 RCC1 RCC2 RCCD1 RCOR1 RELT RERE RERG REV1 REV3L REX1BD REXO2 REXO4 RFC1 RFC2 RFC3 RFC4 RFESD RFFL RFX3 RFXANK RGL2 RGS14 RGS3 RGS5
RGS9 RHAG RHBDD3 RHBDF2 RHEX RHOBTB3 RHOF RHOQ RHOT2 RHOXF1-AS1 RIBC1 RIC8A RIC8B RIF1 RIMBP3 RINL RINT1 RIOK1 RIOX2 RIPOR2 RITA1 RMC1 RMI1 RMI2 RMND1
RMND5A RMND5B RMP24 RMP64 RN7SKP9 RN7SL172P RN7SL3 RN7SL38P RN7SL473P RN7SL521P RN7SL774P RNA5SP221 RNA5SP493 RNA5SP532 RNA5SP60 RNASE11 RNASE4 RNASEH2A RNASEK RNASEK-C17orf49 RNF113A RNF115 RNF14 RNF168 RNF185
RNF214 RNF216 RNF216P1 RNF220 RNF25 RNF4 RNF44 RNF6 RNFT1 RNFT1-DT RNU1-1 RNU1-108P RNU1-19P RNU1-78P RNU1-8P RNU11 RNU12 RNU2-17P RNU2-63P RNU4-13P RNU4-2 RNU4-38P RNU4ATAC RNU5A-1 RNU5A-8P
RNU5B-1 RNU5B-4P RNU5E-1 RNU5E-6P RNU6-2 RNU6-230P RNU6-797P RNU6-841P RNU6ATAC RNU7-1 RNU7-27P RNVU1-14 RNVU1-18 RNVU1-19 RNVU1-2 RNVU1-21 RNVU1-23 RNVU1-26 RNVU1-27 RNVU1-28 RNVU1-2A RNVU1-3 RNVU1-32 RNVU1-34 RNVU1-4
RNVU1-6 RNY4 RO60 ROBO1 ROCK1 RPA3 RPGR RPIA RPL10 RPL10A RPL11 RPL12 RPL18 RPL18A RPL19 RPL22 RPL26 RPL26L1 RPL26L1-AS1 RPL27 RPL27A RPL28 RPL29 RPL31P29 RPL32P23
RPL32P27 RPL32P3 RPL35 RPL36 RPL36A RPL36A-HNRNPH2 RPL37 RPL41 RPL6 RPL6P25 RPL7A RPL7AP60 RPL7AP74 RPLP0 RPN2 RPP14 RPP21 RPPH1 RPRD1B RPS10P1 RPS15A RPS15AP11 RPS17 RPS18 RPS19BP1
RPS2 RPS20 RPS23 RPS24 RPS25 RPS26 RPS26P59 RPS27 RPS28 RPS29 RPS3A RPS4X RPS6 RPS6KA1 RPS6KB2 RPS7 RPSAP31 RPTOR RRAGA RRM2B RRP15 RRP1B RRP8 RRP9 RRS1
RRS1-DT RSAD1 RSAD2 RSBN1 RSF1 RSL24D1 RSPH3 RSPO2 RSRP1 RTEL1 RTEL1-TNFRSF6B RTN4 RTTN RUNX3 RUSF1 RUSF1-DT RUVBL1 RXYLT1 S100PBP SAAL1 SACK1D SACK1E SACM1L SAMD4B SAMSN1
SAR1B SASH1 SASS6 SAV1 SBDS SBDSP1 SCAANT1 SCAF1 SCAF8 SCAMP4 SCAMP5 SCAND3 SCAND3-AS1 SCARNA16 SCIMP SCIRT SCO1 SCP2 SCRIB SCYL3 SDAD1 SDE2 SDHAF3 SDHD SDK1
SDR39U1 SDR42E1 SDSL SEC11A SEC13 SEC14L1 SEC22B SEC23B SEC24B SEC24B-AS1 SEC61A1 SEC62 SECISBP2 SECISBP2L SELENOH SELENOW SELL SELPLG SEMA4C SEMA4D SEMA6A SEMA7A SENP1 SEPSECS SEPTIN11
SEPTIN2 SEPTIN6 SEPTIN7 SEPTIN7-DT SEPTIN9 SERPINB1 SETD5 SETDB1 SF3A3 SF3B2 SF3B6 SFPQ SFT2D1 SFT2D2 SFTA2 SGK1 SGO2 SH2B1 SH2D6 SH3GL1 SHARPIN SHF SHLD1 SIAH2 SIGLEC6
SIGMAR1 SIK2 SINHCAF SIPA1 SIPA1L3 SIRAL2 SIRT1 SIRT3 SIRT4 SIRT6 SKIL SKP2 SLAIN1 SLBP SLC12A2 SLC12A2-DT SLC12A8 SLC14A2 SLC15A4 SLC18B1 SLC1A4 SLC20A2 SLC24A1 SLC25A16 SLC25A40
SLC25A46 SLC25A5 SLC25A5-AS1 SLC25A51 SLC27A5 SLC29A4 SLC2A1 SLC30A6 SLC30A6-DT SLC33A1 SLC35A1 SLC35A2 SLC35A3 SLC35A4 SLC35B1 SLC35B2 SLC35B4 SLC35E2B SLC37A1 SLC37A4 SLC38A1 SLC39A13 SLC39A3 SLC3A2 SLC44A1
SLC4A1AP SLC4A2 SLC5A3 SLC60A2 SLC60A2-DT SLC67A1 SLC7A6 SLC7A6OS SLC7A7 SLC9A1 SLC9A3-OT1 SLC9D1 SLF1 SLFN12L SLFN13 SLMAP SLX4IP SLX9 SMAD3 SMAD7 SMAP2 SMARCA2 SMARCAL1 SMARCC2 SMARCD1
SMARCD2 SMC1A SMC3 SMCHD1 SMG1P3 SMG6 SMG7 SMG7-AS1 SMG8 SMIM12 SMIM15 SMIM19 SMIM26 SMIM47 SMPD1 SMPD4 SMUG1 SNAP23 SNAP25-AS1 SNAP29 SNAP47 SNAPC3 SNAPC4 SNAPC5 SNAPIN
SNF8 SNHG1 SNHG11 SNHG12 SNHG16 SNHG17 SNHG20 SNHG25 SNHG29 SNHG3 SNHG4 SNHG7 SNIP1 SNORA13 SNORA14B SNORA16A SNORA17A SNORA17B SNORA50C SNORA73B SNORA78 SNORD104 SNORD12C SNORD13 SNORD14C
SNORD14D SNORD25 SNORD26 SNORD27 SNORD45C SNORD54 SNORD84 SNRNP200 SNRNP27 SNRPA1 SNRPA1-DT SNRPB SNRPC SNRPD1 SNRPD3 SNRPE SNTB2 SNUPN SNX1 SNX12 SNX14 SNX17 SNX18 SNX19 SNX8
SOCS2 SOCS4 SOCS5 SOD2 SORT1 SOX6 SP100 SP140 SPAG1 SPAG8 SPATA17 SPATA4 SPECC1 SPECC1-DT SPHK1 SPHK2 SPIN1 SPIRE2 SPNS1 SPRED1 SPRED2 SPRY2 SPRYD4 SPRYD7 SPTBN5
SQSTM1 SRBD1 SREK1IP1 SRFBP1 SRGAP1 SRI SRP19 SRP54 SRP9 SRPK2 SRRM1 SRRM3 SRSF11 SRSF2 SRSF5 SRSF7 SRSF9 SRXN1 SS18 SS18L1 SSBP1 SSBP4 SSR4P1 SSRP1 ST20
ST20-MTHFS ST3GAL2 ST3GAL5 ST7-OT4 STAG2 STAG3 STAP1 STARD3 STAT3 STAT5A STAU2 STEEP1 STIM1 STK17A STK17B STK25 STK35 STK36 STK40 STKLD1 STMN3 STMP1 STOML1 STOML2 STRADA
STRN STUM STX10 STX16 STX16-NPEPL1 STX18 STX18-AS1 STX3 STX4 STX6 STYXL1 SUB1 SUCLG1 SUDS3 SUGCT SUGT1 SUGT1-DT SUGT1P3 SUGT1P4-STRA6LP SUGT1P4-STRA6LP-CCDC180 SUPT3H SUPT4H1 SUPT7L SURF4 SYCP2
SYMPK SYN1 SYNCRIP SYP SYT14 SYT17 SYT7 SYT9-AS1 SYVN1 TAB1 TACC1 TACC3 TACO1 TACSTD2 TADA1 TADA3 TAF11 TAF12 TAF15 TAF1C TAF3 TAF5L TAF8 TAFA2 TAGAP-AS1
TAGLN2 TAMM41 TARDBP TARS2 TARS3 TAS1R1 TASOR TATDN1 TATDN3 TBC1D1 TBC1D13 TBC1D17 TBC1D19 TBC1D23 TBC1D2B TBC1D4 TBC1D9B TBL1X TBL1XR1 TBP TBPL1 TBX4 TCAM1P TCEA2 TCEANC2
TCF4 TCF7 TCP11L2 TCTN1 TCTN3 TDG TDP2 TDRD7 TEDC1 TEFM Telomerase-vert TENT2 TENT4B TERC TERF2 TESPA1 TEX14 TEX261 TEX30 TEX38 TEX48 TFAM TFB2M TFCP2 TFEB
TG TGIF1 TGS1 TH2LCRR THADA THAP10 THAP2 THAP4 THEM4 THOC5 THRAP3 THRB THUMPD1 THUMPD3-AS1 THYN1 TIFA TIGD1 TIGD5 TIGD6 TIGD7 TIGIT TIMM10 TIMM17B TIMM21 TIMM29
TIMM50 TIMM8B TIMM9 TIMMDC1 TIPARP TJP2 TKFC TLCD1 TLCD3B TLE3 TLN1 TLN2 TLNRD1 TLR1 TLR10 TLR6 TM2D3 TM7SF2 TMA16 TMBIM1 TMCO1 TMED1 TMED2 TMEM101 TMEM115
TMEM120B TMEM128 TMEM129 TMEM134 TMEM138 TMEM140 TMEM147-AS1 TMEM150A TMEM154 TMEM167B TMEM170A TMEM179B TMEM191C TMEM198B TMEM203 TMEM208 TMEM219 TMEM222 TMEM223 TMEM229B TMEM232 TMEM242 TMEM243 TMEM245 TMEM248
TMEM250 TMEM259 TMEM260 TMEM267 TMEM30A-DT TMEM41A TMEM59 TMEM68 TMEM69 TMEM70 TMOD1 TMPO-AS1 TMSB4X TMTC2 TMTC3 TNC TNF TNFAIP3 TNFAIP8 TNFRSF13C TNFRSF17 TNFRSF19 TNFRSF1A TNFRSF21 TNFSF4
TNK2 TNPO1 TNRC6B TOMM20 TOMM20L TOMM22 TOMM40 TOMM5 TOMM6 TOP3B TOPBP1 TOR1A TOR1AIP1 TOR1B TOX2 TOX4 TP53 TPBG TPD52L2 TPH2 TPK1 TPM4 TPR TPRKB TPST1
TRA2B TRAF1 TRAF3IP3 TRAF4 TRAF6 TRAF7 TRAJ47 TRAJ49 TRAJ53 TRAJ7 TRAM1 TRAPPC10 TRAPPC3 TRAPPC4 TRAPPC5 TRAPPC6B TRAPPC9 TRD-AS1 TRDMT1 TRGV5P TRGV7 TRIB1 TRIB2 TRIM22 TRIM33
TRIM37 TRIM52 TRIM59 TRIM59-IFT80 TRIP10 TRIP4 TRMT1 TRMT11 TRMT13 TRMT2A TRMT6 TRMU TRPC4AP TRPC6P5 TRPV3 TRUB2 TSACC TSC1 TSC22D2 TSC22D4 TSEN15 TSEN54 TSFM TSG101 TSGA10
TSLIG1 TSLIG3B TSN TSNARE1 TSNAX TSNAX-DISC1 TSNAX-DT TSNAXIP1 TSPAN10 TSPAN4 TSPOAP1 TSPOAP1-AS1 TSR3 TSSC4 TSSK6 TST TSTD1 TSTD2 TTC13 TTC14 TTC14-DT TTC23L TTC23L-AS1 TTC33 TTC38
TTC39A TTC39C TTC4 TTC5 TTI2 TTLL12 TTLL7 TTLL9 TUBA1C TUBB4B TUBGCP3 TUFM TUT1 TVP23B TXLNA TXN TXN2 TXNDC11 TXNDC9 TXNIP TXNL1 TXNL4A TXNRD1 TYMS TYW1
TYW3 TZMP1 U2AF2 U2SURP U2SURP-AS1 UBA1 UBA5 UBA6 UBA6-DT UBAC2 UBAC2-AS1 UBAP2L UBC UBE2A UBE2B UBE2D1 UBE2G1 UBE2H UBE2I UBE2J2 UBE2Q1 UBE2V1P4 UBE2V1P7 UBE2W UBE3A
UBIAD1 UBL7 UBL7-DT UBQLN1 UBQLN1-AS1 UBQLN4 UBR2 UBTF UBXN2A UBXN6 UCHL3 UCHL5 UCKL1 UFC1 UFD1 UFSP2 UGGT1 UIMC1 ULK4 UNC45A UNC50 UNC5C UNK UPF2 UQCC1
UQCC6 UQCRC2 UQCRH UQCRQ URB2 URM1 UROD UROS USF2 USP12 USP15 USP20 USP3 USP30 USP38 USP38-DT USP39 USP46 USP46-DT USP47 USP48 USP53 USP6NL USP7 USPL1
UST UTP11 UTP18 UTP25 UTP3 VARS1 VARS2 VASP VCF2 VDR VEGFA VIM VIPAS39 VKORC1 VLDLR VLDLR-AS1 VMA12 VMP1 VPS13B VPS13B-DT VPS13C VPS16 VPS25 VPS26C VPS29
VPS33B VPS33B-DT VPS35L VPS36 VPS45 VPS4A VPS50 VPS51 VPS52 VPS53 VPS72 VPS9D1 VRK3 VRTN VSTM2L VTA1 VTRNA1-2 VTRNA1-3 VWA5A VWA7 VWA8 VWA8-AS1 WARS1 WAS WASF1
WASF2 WASL WASL-DT WBP2 WDFY4 WDHD1 WDPCP WDR11 WDR11-DT WDR24 WDR25 WDR3 WDR31 WDR36 WDR45 WDR45B WDR5 WDR55 WDR7 WDR70 WDR74 WDR83 WDR83OS WDR87 WDR89
WEE2-AS1 WIZ WNK1 WNT10A WRAP53 WRNIP1 WTAP WWOX XKR9 XRCC5 XRN1 XTBD1 XYLB XYLT1 YARS1 YBEY YIPF2 YIPF3 YJU2 YLPM1 YTHDC1 YTHDF2 YY1 YY1AP1 Y_RNA
Z93241.1 Z98752.4 Z99774.1 ZBED5 ZBED5-AS1 ZBED8L ZBTB11 ZBTB17 ZBTB21 ZBTB26 ZBTB35 ZBTB37 ZBTB38 ZBTB4 ZBTB40 ZBTB45 ZC3H10 ZC3H12D ZC3H6 ZC3H7A ZC3HC1 ZCCHC4 ZCCHC7 ZCCHC8 ZCCHC9
ZDHHC14 ZDHHC2 ZDHHC4 ZDHHC5 ZDHHC7 ZDHHC8 ZEB1 ZEB2 ZEB2-AS1 ZER1 ZFAND2B ZFAND3 ZFAND3-DT ZFAND4 ZFAS1 ZFC3H1 ZFP36L1 ZFP62 ZFX ZFX-AS1 ZFYVE1 ZFYVE19 ZFYVE26 ZGPAT ZKSCAN1
ZKSCAN2 ZKSCAN3 ZKSCAN4 ZKSCAN8 ZMIZ1 ZMIZ1-AS1 ZMPSTE24 ZMYM5 ZMYND8 ZNF10 ZNF101 ZNF106 ZNF121 ZNF134 ZNF141 ZNF142 ZNF148 ZNF165 ZNF169 ZNF180 ZNF181 ZNF184 ZNF185 ZNF195 ZNF20
ZNF202 ZNF212 ZNF213 ZNF213-AS1 ZNF217 ZNF219 ZNF22-AS1 ZNF224 ZNF225 ZNF225-AS1 ZNF227 ZNF23 ZNF235 ZNF250 ZNF251 ZNF26 ZNF268 ZNF271P ZNF276 ZNF280D ZNF283 ZNF292 ZNF295-AS1 ZNF3 ZNF30
ZNF300 ZNF300P1 ZNF302 ZNF331 ZNF333 ZNF337 ZNF341-AS1 ZNF35 ZNF350 ZNF354A ZNF354B ZNF37A ZNF37BP ZNF383 ZNF391 ZNF394 ZNF397 ZNF398 ZNF408 ZNF410 ZNF420 ZNF425 ZNF432 ZNF444 ZNF451
ZNF461 ZNF473 ZNF490 ZNF496 ZNF501 ZNF506 ZNF513 ZNF527 ZNF549 ZNF552 ZNF554 ZNF555 ZNF558 ZNF562 ZNF567 ZNF569 ZNF570 ZNF579 ZNF580 ZNF581 ZNF585B ZNF586 ZNF596 ZNF598 ZNF605
ZNF609 ZNF616 ZNF619 ZNF622 ZNF623 ZNF628 ZNF646 ZNF668 ZNF669 ZNF687 ZNF7 ZNF708 ZNF710 ZNF721 ZNF736 ZNF746 ZNF75A ZNF76 ZNF767P ZNF768 ZNF770 ZNF775 ZNF785 ZNF786 ZNF787
ZNF79 ZNF790 ZNF791 ZNF814 ZNF821 ZNF827 ZNF839 ZNF850 ZNF850-DT ZNF888 ZNFX1 ZNHIT2 ZNHIT6 ZNRD2 ZP3 ZPBP ZRANB2 ZRANB2-DT ZSCAN12 ZSCAN16 ZSCAN16-AS1 ZSCAN20 ZSCAN22 ZSCAN25 ZSCAN26
ZSCAN30 ZSCAN9 ZSWIM9 ZUP1 ZW10 ZYG11A ZYX ZZZ3
